thalassemia
Homo sapiens, Rat Genome Database disease ontology annotations

A microcytic anemia characterized by decreased synthesis of one or more hemoglobin polypeptide chains.

Identifier: DOID:10241
Synonyms: sickle-cell thalassemia with crisis; sickle-cell thalassemia without crisis; thalassemia Hb-S disease with crisis; thalassemia Hb-S disease without crisis; thalassemias
Parent terms: is a microcytic anemia; is a hemoglobinopathy; is a genetic disease
Child terms with annotated genes: alpha thalassemia (83); beta thalassemia (67); Delta-Thalassemia (30)
Evidence codes: IAGP association of genotype and phenotype; IEP expression pattern; ISS sequence or structural similarity

Genes annotated directly (8):
- GSTM1 (glutathione S-transferase mu 1): treatment, IAGP PMID:26691424
- HBA1 (hemoglobin subunit alpha 1): IAGP from ClinVar PMID:25741868
- HBA2 (hemoglobin subunit alpha 2): IAGP from ClinVar PMID:12671183; IAGP from ClinVar PMID:18003757
- HBB (hemoglobin subunit beta): IAGP from ClinVar; IAGP from ClinVar PMID:25741868
- HBD (hemoglobin subunit delta): IAGP from ClinVar PMID:12402333; IAGP from ClinVar PMID:25741868
- IL1B (interleukin 1 beta): IEP PMID:11732868
- PPP1R15A (protein phosphatase 1 regulatory subunit 15A): ISS from MouseDO
- TNF (tumor necrosis factor): IEP PMID:11732868

Further genes annotated to more specific terms (139):
HFE, LOC130005119, APOE, CHRNA1, MDFIC, HBS1L, CAD, SVOPL, SOS1, CDC42, FEN1, IL6, NEU1, NKX2-5, FLT4, KLF1, ACTA1, FOXC2, PRPF19, RAPSN, AARS2, LOC109951029, CLN5, LOC130005178, CTSA,
LCN2, GLDN, LOC130005124, LOC106099062, BCL11A, LOC130005107, DNAH14, MYO18A, LOC130005102, ABCC6, TFR2, LOC130005134, MYBPHL, LBR, GSR, SMARCB1, INS, CDAN1, FOXP3, MOCS3, UBN1, LOC130005129, GH1, DHODH, ROCK2,
LOC130005080, ALB, RYR1, LOC130005155, ARID1B, RIT1, PJVK, LOC130005158, LOC130005096, SHOC2, LOC106099063, LZTR1, HLA-DQB1, SEC23B, PIEZO1, FLVCR1, LOC107133510, LOC130005111, TK2, LOC130005109, WDR44, HBG1, RYR3, PAFAH1B1, EPO,
SUFU, DHCR24, LOC130005126, TRIO, THSD1, HP, GATA1, VPS13D, APOB, TNNT2, PON1, LOC130005181, IGFBP3, GUSB, TERT, GALNT14, IL1A, ADAMTS3, LOC130005142, LOC130005082, ARID1A, EHBP1L1, NOTCH2, MGAT2, EPHB4,
LOC130005166, GBA1, SLC12A1, UMPS, GPX1, LOC130005176, LOC130005114, COL1A1, NEB, KIF19, CALCRL, MYRF, MYOM1, CBL, SLC17A5, CFTR, LOC130005140, HAMP, TFRC, GSTT1, CFB, ATRX, LOC130005180, SLC26A3, HBG2,
PRKAR1A, ARSL, CACNA1H, FZD6, NSD1, LARS2, LOC130005160, SFTPA1, CCBE1, PTPN11, SERPINA11, ASCC1, LOC110006319, LOC130005154
